Factor: AGO1 (argonaute RISC component 1) (part 6 of 6)
Species: Homo sapiens
Database: GTRD 20.06
Method: at least one ChIP-seq meta-cluster of the factor in the promoter, -1000 to +100 bp from the transcription start site

Bound genes, continued:
SLC16A10 SLC16A11 SLC16A3 SLC16A5 SLC16A7 SLC16A9 SLC17A3 SLC17A4 SLC17A5 SLC17A7 SLC17A9 SLC18A3 SLC18B1 SLC19A1 SLC19A3 SLC1A1 SLC1A2-AS2 SLC1A3 SLC1A4 SLC1A5 SLC20A1 SLC20A2 SLC22A11 SLC22A17 SLC22A20P
SLC22A23 SLC22A31 SLC22A4 SLC22A5 SLC22A6 SLC22A7 SLC22A8 SLC23A1 SLC23A2 SLC23A3 SLC24A1 SLC25A10 SLC25A11 SLC25A12 SLC25A13 SLC25A14 SLC25A15 SLC25A16 SLC25A17 SLC25A19 SLC25A1P5 SLC25A20 SLC25A21 SLC25A22 SLC25A23
SLC25A24 SLC25A25 SLC25A26 SLC25A27 SLC25A28 SLC25A29 SLC25A3 SLC25A30 SLC25A32 SLC25A33 SLC25A34 SLC25A35 SLC25A36 SLC25A37 SLC25A39 SLC25A4 SLC25A40 SLC25A42 SLC25A44 SLC25A45 SLC25A48 SLC25A48-AS1 SLC25A5 SLC25A5-AS1 SLC25A51
SLC25A51P4 SLC25A6 SLC26A1 SLC26A10P SLC26A11 SLC26A2 SLC26A4 SLC26A6 SLC26A8 SLC26A9 SLC27A1 SLC27A2 SLC27A3 SLC27A4 SLC27A5 SLC27A6 SLC28A1 SLC28A2-AS1 SLC29A1 SLC29A2 SLC29A3 SLC29A4 SLC2A1-DT SLC2A10 SLC2A11
SLC2A13 SLC2A4 SLC2A4RG SLC2A6 SLC2A8 SLC2A9 SLC30A1 SLC30A10 SLC30A2 SLC30A3 SLC30A4 SLC30A5 SLC30A6 SLC30A6-DT SLC30A7 SLC30A9 SLC31A1 SLC31A2 SLC33A2 SLC34A3 SLC35A1 SLC35A2 SLC35A3 SLC35A4 SLC35A5
SLC35B1 SLC35B2 SLC35B3 SLC35B4 SLC35C1 SLC35D1 SLC35D2 SLC35D4 SLC35E1 SLC35E3 SLC35E4 SLC35F1 SLC35F2 SLC35F3 SLC35F4 SLC35F6 SLC35G1 SLC35G5 SLC35H1 SLC36A1 SLC36A4 SLC37A1 SLC37A2 SLC37A3 SLC37A4
SLC38A1 SLC38A10 SLC38A11 SLC38A12 SLC38A2 SLC38A2-AS1 SLC38A3 SLC38A4 SLC38A4-AS1 SLC38A6 SLC38A7 SLC38A8 SLC38A9 SLC39A1 SLC39A10 SLC39A11 SLC39A13 SLC39A13-AS1 SLC39A14 SLC39A3 SLC39A4 SLC39A6 SLC39A7 SLC39A8 SLC39A9
SLC3A2 SLC40A1 SLC41A2 SLC41A3 SLC41A3-AS1 SLC43A1 SLC43A2 SLC43A3 SLC44A1 SLC44A2 SLC44A3 SLC44A3-AS1 SLC44A4 SLC45A1 SLC45A2 SLC45A3 SLC45A4 SLC46A1 SLC46A3 SLC47A1 SLC47A1P1 SLC47A2 SLC48A1 SLC49A3 SLC4A1
SLC4A11 SLC4A1AP SLC4A2 SLC4A3 SLC4A5 SLC4A7 SLC4A8 SLC4A8-AS1 SLC50A1 SLC51A SLC52A1 SLC52A2 SLC52A3 SLC5A1 SLC5A11 SLC5A2 SLC5A3 SLC5A4-AS1 SLC5A6 SLC5A9 SLC60A1 SLC60A2 SLC60A2-DT SLC61A1 SLC66A1
SLC66A2 SLC66A3 SLC67A1 SLC67A1-AS SLC67A2 SLC68A1 SLC6A1 SLC6A12 SLC6A13 SLC6A19 SLC6A2 SLC6A20 SLC6A3 SLC6A4 SLC6A6 SLC6A8 SLC6A9 SLC71A1 SLC71A2 SLC75A1 SLC7A1 SLC7A10 SLC7A14 SLC7A5P1 SLC7A6
SLC7A6OS SLC7A7 SLC7A8 SLC8A1 SLC8A2 SLC8B1 SLC9A1 SLC9A2 SLC9A3 SLC9A3-OT1 SLC9A4 SLC9A5 SLC9A6 SLC9A7 SLC9A7P1 SLC9A8 SLC9B1 SLC9B2 SLC9D1 SLCO2B1 SLCO3A1 SLCO4A1 SLCO4A1-AS1 SLCO4C1 SLCO5A1
SLCO5A1-AS1 SLF1 SLF2 SLFN13 SLFN5 SLFNL1 SLIRP SLIRP-OT1 SLIT1 SLIT2 SLITRK5 SLK SLMAP SLTM SLU7 SLURP1 SLX4IP SLX9 SMAD1 SMAD2 SMAD3 SMAD4 SMAD5 SMAD6 SMAD7
SMAGP SMAP1 SMAP2 SMARCA1 SMARCA2 SMARCA4 SMARCA5 SMARCAD1 SMARCAD1-DT SMARCAL1 SMARCC1 SMARCC2 SMARCD1 SMARCD2 SMARCD3 SMARCE1 SMC1A SMC2 SMC3 SMC5 SMC6 SMCHD1 SMCO4 SMDT1 SMG1
SMG1P1 SMG1P3 SMG1P5 SMG6 SMG7 SMG7-AS1 SMIM1 SMIM10L1 SMIM12 SMIM13 SMIM14 SMIM14-DT SMIM15 SMIM19 SMIM2-AS1 SMIM20 SMIM26 SMIM29 SMIM29-AS1 SMIM36 SMIM43 SMIM47 SMIM5 SMIM7 SMKR1
SMNDC1 SMO SMOC2 SMOX SMPD1 SMPD2 SMPD3 SMPD4 SMPD4BP SMTN SMTNL2 SMU1 SMUG1 SMURF1 SMURF2 SMYD2 SMYD3 SMYD4 SMYD5 SNAI1 SNAI3 SNAI3-AS1 SNAP23 SNAP25 SNAP25-AS1
SNAP29 SNAP47 SNAP91 SNAPC2 SNAPC3 SNAPC4 SNAPC5 SNAPIN SNCA SNCB SND1 SNED1 SNF8 SNHG1 SNHG10 SNHG11 SNHG12 SNHG15 SNHG16 SNHG17 SNHG19 SNHG20 SNHG29 SNHG3 SNHG31
SNHG32 SNHG33 SNHG4 SNHG5 SNHG7 SNHG8 SNN SNORA10 SNORA13 SNORA14B SNORA16A SNORA17B SNORA24 SNORA24B SNORA25 SNORA26 SNORA32 SNORA48 SNORA50C SNORA57 SNORA77 SNORA77B SNORA78 SNORA7A SNORA80B
SNORC SNORD101 SNORD104 SNORD115-1 SNORD115-19 SNORD115-8 SNORD12C SNORD13E SNORD15A SNORD1C SNORD2 SNORD24 SNORD25 SNORD26 SNORD36B SNORD37 SNORD42B SNORD43 SNORD45B SNORD45C SNORD46 SNORD48 SNORD49A SNORD50B SNORD54
SNORD55 SNORD58A SNORD58B SNORD59A SNORD60 SNORD62A SNORD83B SNORD84 SNORD88A SNORD88B SNORD95 SNRK SNRNP200 SNRNP25 SNRNP35 SNRNP40 SNRNP48 SNRNP70 SNRPA1 SNRPA1-DT SNRPB SNRPB2 SNRPC SNRPD1 SNRPD2
SNRPD3 SNRPE SNRPF-DT SNRPG SNRPN SNTB1 SNTB2 SNTG2 SNU13 SNUPN SNURF SNX1 SNX10 SNX10-AS1 SNX11 SNX12 SNX13 SNX14 SNX15 SNX16 SNX17 SNX18 SNX19 SNX19P4 SNX21
SNX22 SNX24 SNX25 SNX25P1 SNX27 SNX3 SNX30 SNX30-DT SNX32 SNX33 SNX4 SNX5 SNX6 SNX7 SNX8 SNX9 SOAT1 SOAT2 SOBP SOCS1 SOCS2 SOCS2-AS1 SOCS3 SOCS3-DT SOCS4
SOCS5 SOCS6 SOCS7 SOD1 SOD1P3 SOD2 SOHLH2 SON SORBS1 SORBS2-AS1 SORBS3 SORD SORD2P SORL1 SORT1 SOS1 SOS2 SOWAHC SOWAHCP5 SOWAHD SOX12 SOX13 SOX14 SOX15 SOX18
SOX2 SOX2-OT SOX30 SOX6 SOX7 SOX9 SOX9-AS1 SP1 SP100 SP2 SP3 SP4 SP5 SP7 SP9 SPA17 SPACA5 SPACA6 SPACA9 SPAG1 SPAG16 SPAG4 SPAG5 SPAG6 SPAG7
SPAG8 SPAG9 SPART SPART-AS1 SPAST SPATA1 SPATA13 SPATA17 SPATA2 SPATA20 SPATA22 SPATA24 SPATA2L SPATA32 SPATA33 SPATA4 SPATA41 SPATA6 SPATA6L SPATA7 SPATC1L SPATS1 SPATS2 SPATS2L SPC24
SPC25 SPCS2 SPCS3 SPCS3-AS1 SPDL1 SPDYA SPDYC SPECC1 SPECC1-DT SPECC1L SPECC1L-ADORA2A SPEF1 SPEF2 SPEG SPEM1 SPEM3 SPEN SPEN-AS1 SPESP1 SPG11 SPG21 SPHK1 SPHK2 SPI1 SPIB
SPICE1 SPIDR SPIN1 SPINDOC SPIRE1 SPIRE2 SPMAP2 SPMIP1 SPMIP4 SPMIP5 SPMIP6 SPMIP8 SPN SPNS1 SPNS2 SPO11 SPOCD1 SPOCK2 SPON2 SPOP SPOPL SPOUT1 SPPL2A SPPL2B SPPL3
SPR SPRED1 SPRED2 SPRED3 SPRING1 SPRN SPRTN SPRY1 SPRY2 SPRY4 SPRYD3 SPRYD4 SPRYD7 SPSB1 SPSB3 SPSB4 SPTA1 SPTAN1 SPTB SPTBN1 SPTBN2 SPTBN4 SPTBN5 SPTLC1 SPTLC2
SPTSSB SPTY2D1 SQLE SQLE-DT SQOR SQSTM1 SRA1 SRBD1 SRC SRCAP SRCAP-AS1 SRCIN1 SRD5A1 SRD5A2 SRD5A3-AS1 SREBF1 SREBF2 SREK1 SREK1IP1 SRF SRGAP1 SRGAP2C SRGAP3 SRL SRM
SRP14 SRP14-DT SRP19 SRP54 SRP68 SRP72 SRP9 SRPK1 SRPK2 SRPK3 SRPRA SRPRB SRR SRRD SRRM1 SRRM2 SRRM2-AS1 SRRM3 SRRM4 SRRM5 SRRT SRSF1 SRSF11 SRSF12 SRSF2
SRSF3 SRSF4 SRSF5 SRSF7 SRSF8 SRSF9 SRXN1 SS18 SS18L1 SS18L2 SSB SSBL5P SSBP1 SSBP2 SSBP3 SSBP3P5 SSBP4 SSC4D SSC5D SSH1 SSH2 SSH3 SSMEM1 SSPN SSPOP
SSR3 SSR4 SSR4P1 SSRP1 SSTR3 SSTR5 SSTR5-AS1 SSU72 SSU72-AS1 SSX2IP ST13 ST13P4 ST14 ST20 ST20-MTHFS ST3GAL1 ST3GAL2 ST3GAL3 ST3GAL4 ST3GAL5 ST3GAL6 ST6GAL1 ST6GAL2 ST6GALNAC2 ST6GALNAC6
ST6GALNAC6-1 ST7-OT4 ST7L ST8SIA1 ST8SIA5 STAB1 STAG1 STAG1-DT STAG2 STAG3 STAG3L3 STAG3L4 STAG3L5P STAM STAM-DT STAM2 STAMBP STAP2 STARD10 STARD3 STARD3NL STARD4 STARD5 STARD6 STARD7
STARD8 STARD9 STAT1 STAT2 STAT3 STAT4-AS1 STAT5A STAT5B STAT6 STAU1 STAU2 STC2 STEAP1 STEAP3 STIL STIM1 STIM1-AS1 STIM2 STIM2-AS1 STIMATE STIMATE-MUSTN1 STING1 STIP1 STK10 STK11
STK11IP STK16 STK17A STK17B STK24 STK25 STK26 STK3 STK32B STK32C STK33 STK35 STK36 STK38L STK4 STK4-DT STK40 STKLD1 STMN1 STMN3 STMND1 STMP1 STN1 STOM STOML1
STOML2 STON1 STON2 STOX1 STOX2 STPG1 STPG2 STPG3 STPG3-AS1 STPG4 STRA6 STRADA STRADB STRBP STRIP2 STRN STRN3 STRN4 STT3A STT3A-AS1 STT3B STUB1 STUB1-DT STX10 STX11
STX12 STX16 STX16-NPEPL1 STX17 STX18 STX18-AS1 STX19 STX1A STX1B STX4 STX5 STX5-DT STX6 STX7 STX8 STXBP1 STXBP2 STXBP3 STXBP4 STXBP5 STXBP5-AS1 STXBP5L STXBP6 STYX STYXL1
SUB1 SUCLA2 SUCLA2-AS1 SUCLG1 SUCLG2 SUCLG2-DT SUCO SUGCT SUGP1 SUGP2 SUGT1 SUGT1-DT SUGT1P1 SUGT1P3 SULF2 SULT1A1 SULT1A2 SULT6B1 SUMF2 SUMO1 SUMO3 SUN1 SUN2 SUN5 SUOX
SUPT16H SUPT20H SUPT20HL2 SUPT3H SUPT4H1 SUPT5H SUPT6H SUPT7L SUPV3L1 SURF1 SURF2 SURF4 SURF6 SUSD1 SUSD2 SUSD3 SUSD4 SUV39H1 SUV39H2 SVBP SVIL SVIL-AS1 SVOP SWI5 SWSAP1
SWT1 SYAP1 SYBU SYCE1 SYCE1L SYCE2 SYCE3 SYCP1 SYCP2 SYCP3 SYDE1 SYDE2 SYK SYMPK SYN2 SYN3 SYNC SYNCRIP SYNCRIPP1 SYNE1 SYNE3-AS1 SYNE4 SYNGAP1 SYNGR1 SYNGR2
SYNGR3 SYNGR4 SYNJ1 SYNJ2 SYNM SYNPO2L-AS1 SYNPR SYNRG SYP SYPL1 SYPL2 SYS1 SYS1-DBNDD2 SYT1 SYT10 SYT13 SYT15 SYT15B SYT16 SYT17 SYT3 SYT5 SYT7 SYT8 SYT9-AS1
SYTL1 SYTL2 SYVN1 SZRD1 SZT2 TAB1 TAB2 TAB3 TACC1 TACC2 TACC3 TACO1 TACR1 TACR2 TADA1 TADA2A TADA2B TADA3 TAF10 TAF11 TAF12 TAF13 TAF1B TAF1C TAF1D
TAF2 TAF3 TAF4 TAF4B TAF5 TAF5L TAF6 TAF6L TAF7 TAF8 TAF9 TAF9B TAFA2 TAFA4 TAFA5 TAFAZZIN TAGAP-AS1 TAGLN TAGLN2 TALDO1 TAMALIN TAMM41 TANAR TANC1 TANGO2
TANGO6 TANK TAOK1 TAOK2 TAP1 TAP2 TAPBP TAPT1 TAPT1-AS1 TARBP1 TARBP2 TARDBP TARS1 TAS1R1 TAS1R3 TASOR TASOR2 TASP1 TAT-AS1 TATDN1 TATDN2 TATDN3 TAX1BP1 TAX1BP1-AS1 TBC1D10A
TBC1D10B TBC1D10C TBC1D12 TBC1D13 TBC1D14 TBC1D15 TBC1D16 TBC1D17 TBC1D19 TBC1D2 TBC1D20 TBC1D22A TBC1D22B TBC1D23 TBC1D24 TBC1D25 TBC1D2B TBC1D30 TBC1D31 TBC1D32 TBC1D3P1-DHX40P1 TBC1D4 TBC1D8 TBC1D8-AS1 TBC1D9B
TBCA TBCB TBCC TBCCD1 TBCD TBCEL TBCK TBK1 TBKBP1 TBL1XR1 TBL2 TBL3 TBP TBPL1 TBR1 TBX1 TBX10 TBX18 TBX2 TBX20 TBX21 TBX3 TBX4 TBX5 TBX6
TBXA2R TBXAS1 TCAF1 TCAIM TCAM1P TCAP TCEA1 TCEA2 TCEA3 TCEANC2 TCF12 TCF15 TCF19 TCF25 TCF3 TCF4 TCF7 TCF7L1 TCF7L2 TCFL5 TCHP TCIRG1 TCOF1 TCP1 TCP10L
TCP11 TCP11L1 TCP11L2 TCP1P3 TCTA TCTN1 TCTN2 TCTN3 TDG TDH TDH-AS1 TDP1 TDP2 TDRD10 TDRD12 TDRD15 TDRD3 TDRKH TDRKH-AS1 TDRP TEAD1 TEAD2 TEAD3 TEAD4 TEC
TECPR1 TECPR2 TECR TEDC1 TEDC2 TEDC2-AS1 TEF TEFM TEKT1 TEKT2 TEKT3 TEKTIP1 TELO2 TEN1 TEN1-CDK3 TENM2 TENM3 TENT2 TENT4A TENT4B TENT5A TENT5C-DT TEP1 TEPSIN TERB1
TERF1 TERF2 TERLR1 TESC TESK1 TESK2 TESMIN TET1 TET2 TET3 TEX10 TEX101 TEX12 TEX14 TEX14BP TEX19 TEX2 TEX22 TEX261 TEX264 TEX30 TEX38 TEX52 TEX55 TEX9
TF TFAM TFAP2A TFAP2C TFAP2E TFAP2E-AS1 TFAP4 TFB1M TFB2M TFDP1 TFDP2 TFEB TFF1 TFF3 TFG TFIP11 TFIP11-DT TFPI2 TFPT TFR2 TFRC TG TGDS TGFA TGFB1
TGFB1I1 TGFB2 TGFB3 TGFBI TGFBR1 TGFBR3 TGFBR3L TGFBRAP1 TGIF1 TGIF2 TGIF2-RAB5IF TGILR TGM1 TGM2 TGOLN2 TGS1 TH THADA THAP1 THAP10 THAP11 THAP12 THAP12P3 THAP2 THAP3
THAP4 THAP5 THAP6 THAP7 THAP8 THAP9-AS1 THBD THBS1 THBS2 THBS3 THBS3-AS1 THBS4 THEM4 THEM6 THG1L THNSL1 THNSL2 THOC1 THOC2 THOC3 THOC5 THOC6 THOC7 THOC7-AS1 THOP1
THPO THRA THRAP3 THRB THSD4 THSD7A THSD7B THTPA THUMPD1 THUMPD2 THUMPD3 THUMPD3-AS1 THY1 THYN1 TIAL1 TIAM1 TIAM2 TICAM1 TICAM2 TIGAR TIGD1 TIGD2 TIGD3 TIGD4 TIGD5
TIGD6 TIGD7 TIMCC TIMELESS TIMM10B TIMM13 TIMM17A TIMM17B TIMM21 TIMM22 TIMM23 TIMM23B TIMM29 TIMM44 TIMM50 TIMM8A TIMM8B TIMM9 TIMMDC1 TIMP1 TIMP2 TIMP3 TINAGL1 TINCR TINF2
TIPARP TIPE1 TIPE3 TIPIN TIPRL TIRAP TJAP1 TJP1 TJP2 TJP3 TK1 TK2 TKFC TKT TKTL2 TLCD1 TLCD2 TLCD3A TLCD3B TLCD5 TLDC2 TLE1 TLE1-DT TLE2 TLE3
TLE4 TLE5 TLE6 TLK1 TLK2 TLL2 TLN1 TLNRD1 TLR12P TLR5 TLX1 TLX2 TM2D1 TM2D2 TM2D3 TM4SF1 TM4SF19 TM4SF19-AS1 TM6SF2 TM7SF2 TM9SF1 TM9SF2 TM9SF4 TMA16 TMA7
TMBIM1 TMBIM4 TMBIM6 TMC4 TMC5 TMC6 TMC7 TMC8 TMCC1 TMCC1-DT TMCC2 TMCO1 TMCO4 TMED1 TMED10 TMED2 TMED4 TMED5 TMED7 TMED7-TICAM2 TMED8 TMED9 TMEFF2 TMEM101 TMEM102
TMEM105 TMEM106A TMEM106B TMEM106C TMEM107 TMEM109-DT TMEM11 TMEM11-DT TMEM114 TMEM116 TMEM120A TMEM120B TMEM121 TMEM123 TMEM123-DT TMEM126A TMEM126B TMEM127 TMEM128 TMEM129 TMEM131 TMEM131L TMEM132A TMEM134 TMEM135
TMEM138 TMEM141 TMEM143 TMEM144 TMEM145 TMEM147 TMEM147-AS1 TMEM14A TMEM14B TMEM14B-DT TMEM14C TMEM150A TMEM160 TMEM161A TMEM161B TMEM161B-DT TMEM164 TMEM165 TMEM167A TMEM167B TMEM167B-DT TMEM168 TMEM169 TMEM170A TMEM175
TMEM176A TMEM176B TMEM177 TMEM178A TMEM179B TMEM18 TMEM18-DT TMEM181 TMEM182 TMEM183A TMEM184A TMEM184C TMEM185B TMEM186 TMEM187 TMEM190 TMEM191A TMEM191C TMEM198 TMEM198B TMEM200A TMEM200B TMEM200C TMEM201 TMEM203
TMEM205 TMEM208 TMEM209 TMEM210 TMEM214 TMEM216 TMEM217 TMEM219 TMEM221 TMEM222 TMEM223 TMEM225B TMEM229A TMEM229B TMEM230 TMEM231 TMEM232 TMEM234 TMEM235 TMEM237 TMEM240 TMEM242 TMEM243 TMEM245 TMEM248
TMEM25 TMEM250 TMEM253 TMEM254 TMEM255B TMEM256 TMEM258 TMEM259 TMEM26-AS1 TMEM260 TMEM263 TMEM263-DT TMEM265 TMEM266 TMEM267 TMEM268 TMEM269 TMEM272 TMEM273 TMEM278 TMEM30A-DT TMEM33 TMEM35B TMEM37 TMEM38A
TMEM39A TMEM39B TMEM41A TMEM42 TMEM43 TMEM44 TMEM45A TMEM45B TMEM50A TMEM50B TMEM51 TMEM51-AS1 TMEM51-AS2 TMEM52 TMEM53 TMEM59 TMEM59L TMEM60 TMEM62 TMEM63A TMEM63B TMEM63C TMEM64 TMEM65 TMEM67
TMEM68 TMEM69 TMEM70 TMEM72 TMEM72-AS1 TMEM74B TMEM79 TMEM80 TMEM82 TMEM86A TMEM86B TMEM87B TMEM8B TMEM9 TMEM91 TMEM92 TMEM94 TMEM95 TMEM97 TMEM9B TMF1 TMIGD2 TMOD3 TMPO TMPO-AS1
TMPOP2 TMPRSS12 TMPRSS6 TMPRSS9 TMSB10 TMSB4X TMT1B TMTC1 TMTC2 TMUB1 TMUB2 TMX1 TMX2 TMX2-CTNND1 TMX3 TMX4 TNFAIP1 TNFAIP2 TNFAIP3 TNFAIP8 TNFRSF10A TNFRSF10A-DT TNFRSF10B TNFRSF10B-AS1 TNFRSF10C
TNFRSF11B TNFRSF12A TNFRSF13C TNFRSF14 TNFRSF18 TNFRSF19 TNFRSF1A TNFRSF21 TNFRSF25 TNFRSF4 TNFRSF6B TNFSF12 TNFSF12-TNFSF13 TNFSF13B TNFSF9 TNIK TNIP1 TNIP2 TNIP3 TNK1 TNK2 TNKS2 TNKS2-DT TNNC1 TNNC2
TNNI2 TNNI3 TNNT1 TNNT2 TNP2 TNPO1 TNPO2 TNPO3 TNRC18 TNRC6A TNRC6B TNRC6C TNRC6C-AS1 TNS1 TNS2 TNS2-AS1 TNS3 TNS4 TNXB TOB1 TOB1-AS1 TOE1 TOLLIP TOLLIP-DT TOM1
TOM1L1 TOM1L2 TOMM20 TOMM22 TOMM34 TOMM40 TOMM40L TOMM5 TOMM6 TOMM7 TONSL TOP1 TOP1MT TOP2A TOP2B TOP3A TOP3B TOP6BL TOPAZ1 TOR1A TOR1AIP1 TOR1AIP2 TOR1B TOR2A TOR3A
TOR4A TOX-DT TOX2 TOX4 TP53 TP53BP1 TP53BP2 TP53I11 TP53I13 TP53I3 TP53INP1 TP53INP2 TP53RK TP53TG1 TP53TG5 TP73 TPBG TPCN1 TPCN2 TPD52 TPD52L1 TPD52L2 TPGS1 TPGS2 TPI1
TPI1P2 TPK1 TPM1 TPM2 TPM3 TPM3P9 TPM4 TPMT TPO TPPP TPPP3 TPR TPRA1 TPRG1L TPRKB TPRN TPSP1 TPSP2 TPST1 TPST2 TPST2P1 TPT1 TPTEP1 TRA2A TRA2B
TRABD TRABD2B TRADD TRAF1 TRAF2 TRAF3 TRAF3IP2-AS1 TRAF4 TRAF6 TRAF7 TRAFD1 TRAIP TRAJ13 TRAJ14 TRAK1 TRAK2 TRAM1 TRAM2 TRAM2-AS1 TRAP1 TRAPPC1 TRAPPC10 TRAPPC11 TRAPPC12 TRAPPC13
TRAPPC14 TRAPPC2 TRAPPC2B TRAPPC2L TRAPPC3 TRAPPC4 TRAPPC5 TRAPPC6A TRAPPC6B TRAPPC8 TRAPPC9 TRAV23DV6 TRAV32 TRBJ2-2 TRBJ2-2P TRBJ2-3 TRBJ2-4 TRBJ2-5 TRBJ2-6 TRBJ2-7 TRBV4-1 TRBV5-6 TRBV7-3 TRCR1 TRDMT1
TREH TRERF1 TREX1 TREX2 TRGV7 TRIAP1 TRIB1 TRIB2 TRIB3 TRIM11 TRIM13 TRIM14 TRIM16L TRIM17 TRIM2 TRIM23 TRIM24 TRIM25 TRIM26 TRIM27 TRIM28 TRIM29 TRIM3 TRIM32 TRIM33
TRIM35 TRIM36 TRIM37 TRIM39 TRIM4 TRIM40 TRIM41 TRIM45 TRIM46 TRIM47 TRIM52 TRIM56 TRIM59 TRIM59-IFT80 TRIM61 TRIM62 TRIM65 TRIM67 TRIM68 TRIM69 TRIM7 TRIM71 TRIM73 TRIM74 TRIM8
TRIM9 TRIML2 TRIO TRIOBP TRIP10 TRIP11 TRIP12 TRIP13 TRIP4 TRIP6 TRIQK TRIR TRIT1 TRMO TRMT1 TRMT10A TRMT10B TRMT10C TRMT11 TRMT112 TRMT13 TRMT1L TRMT2A TRMT2B TRMT44
TRMT5 TRMT6 TRMT61A TRMT61B TRMT9B TRMU TRNAU1AP TRNP1 TRNT1 TROAP TRPC1 TRPC4AP TRPM4 TRPM6 TRPM8 TRPT1 TRPV1 TRPV2 TRPV3 TRPV4 TRUB1 TRUB2 TSACC TSC1 TSC2
TSC22D1 TSC22D1-AS1 TSC22D2 TSC22D3 TSC22D4 TSEN15 TSEN2 TSEN34 TSEN54 TSFM TSG101 TSGA10 TSHR TSKU TSKU-AS1 TSLIG1 TSLIG2 TSLIG3C TSLP TSN TSNARE1 TSNAX TSNAX-DISC1 TSNAX-DT TSNAXIP1
TSPAN10 TSPAN14 TSPAN15 TSPAN2 TSPAN3 TSPAN31 TSPAN32 TSPAN4 TSPAN5 TSPAN9 TSPEAR-AS1 TSPO TSPOAP1 TSPOAP1-AS1 TSPY26P TSPYL2 TSPYL5 TSR1 TSR3 TSSC4 TSSK2 TSSK3 TSSK4 TSSK5P TSSK6
TST TSTD1 TSTD2 TSTD3 TTBK1 TTBK2 TTC12 TTC12-DT TTC13 TTC14 TTC14-DT TTC16 TTC17 TTC19 TTC21A TTC21B TTC23 TTC23L TTC23L-AS1 TTC24 TTC27 TTC28 TTC28-AS1 TTC29 TTC3
TTC31 TTC32 TTC33 TTC34 TTC36 TTC36-AS1 TTC38 TTC39A TTC39B TTC39C TTC4 TTC41P TTC6 TTC7A TTC7B TTC8 TTC9C TTF1 TTF2 TTI1 TTI2 TTK TTL TTLL10 TTLL11
TTLL12 TTLL13 TTLL2 TTLL3 TTLL4 TTLL5 TTLL6 TTLL7 TTLL9 TTPAL TTYH1 TTYH2 TTYH3 TUB TUBA1B TUBA1C TUBA3D TUBA3FP TUBA4A TUBA4B TUBA8 TUBB TUBB1 TUBB2A TUBB2B
TUBB3 TUBB4A TUBB4B TUBB8P4 TUBD1 TUBE1 TUBG1 TUBG2 TUBGCP2 TUBGCP3 TUBGCP4 TUBGCP5 TUBGCP6 TUFM TUFT1 TUG1 TULP1 TULP3 TULP4 TUNAR TUSC2 TUT1 TUT4 TUT7 TVP23A
TVP23B TWF1 TWF2 TWF2-DT TWIST1 TWIST2 TWNK TWSG1-DT TXLNA TXLNG TXLNGY TXN TXN2 TXNDC11 TXNDC12 TXNDC15 TXNDC16 TXNDC17 TXNDC5 TXNDC9 TXNIP TXNL1 TXNL4A TXNL4B TXNRD1
TXNRD2 TYK2 TYMP TYMS TYSND1 TYW1 TYW3 TYW5 TZMP1 U2AF2 U2SURP U2SURP-AS1 U47924.2 U62317.1 U62317.2 UAP1 UAP1L1 UBA2 UBA5 UBA52 UBA6 UBA6-DT UBA7 UBAC1 UBAC2
UBAC2-AS1 UBALD1 UBALD2 UBAP1 UBAP2 UBAP2L UBASH3B UBB UBC UBE2A UBE2B UBE2C UBE2D2 UBE2D3 UBE2D4 UBE2E1 UBE2E2 UBE2E2-DT UBE2E3 UBE2F UBE2F-SCLY UBE2G1 UBE2G2 UBE2H UBE2I
UBE2J1 UBE2J2 UBE2K UBE2L3 UBE2L6 UBE2M UBE2N UBE2O UBE2Q1 UBE2Q2 UBE2Q2P1 UBE2R2 UBE2S UBE2T UBE2V1 UBE2V2 UBE2W UBE2Z UBE3A UBE3B UBE3C UBE3D UBE4A UBE4B UBFD1
UBIAD1 UBL3 UBL4A UBL5 UBL7 UBL7-DT UBN1 UBN2 UBOX5 UBOX5-AS1 UBP1 UBQLN1 UBQLN1-AS1 UBR1 UBR3 UBR4 UBR5 UBR7 UBTD1 UBTF UBXN1 UBXN11 UBXN2A UBXN2B UBXN4
UBXN6 UBXN7 UBXN8 UCHL1 UCHL1-DT UCHL3 UCHL5 UCK1 UCKL1 UCKL1-AS1 UCN UCN2 UCP1 UCP2 UEVLD UFD1 UFD1-AS1 UFL1 UFM1 UFSP1 UFSP2 UGCG UGDH UGDH-AS1 UGGT1
UGGT2 UGP2 UGT1A1 UHMK1 UHRF1 UHRF2 UICLM UIMC1 ULBP1 ULBP2 ULBP3 ULK1 ULK3 ULK4 UMPS UNC119 UNC119B UNC13A UNC13D UNC45A UNC50 UNC5B UNC79 UNC80 UNC93A
UNC93B1 UNC93B6 UNG UNK UNKL UNKL-AS1 UPB1 UPF1 UPF3A UPF3B UPK2 UPK3B UPP1 UPP2 UPRT UQCC1 UQCC2 UQCC3 UQCC4 UQCC5 UQCC6 UQCR10 UQCR11 UQCRC1 UQCRFS1-DT
UQCRH UQCRQ URB1 URB2 URGCP URGCP-MRPS24 URI1 UROC1 UROD UROS USB1 USE1 USF1 USF2 USH1C USH1G USHBP1 USO1 USP1 USP10 USP11 USP12 USP13 USP14 USP15
USP19 USP2 USP2-AS1 USP20 USP21 USP22 USP24 USP25 USP27X USP27X-DT USP28 USP29 USP3 USP3-AS1 USP30 USP31 USP32 USP33 USP34 USP34-DT USP35 USP36 USP37 USP38 USP39
USP4 USP40 USP42 USP43 USP44 USP45 USP46 USP46-DT USP47 USP48 USP49 USP5 USP51 USP53 USP54 USP6 USP6NL USP6NL-AS1 USP7 USP8 USP9X USPL1 UST UTP11 UTP14A
UTP15 UTP18 UTP20 UTP23 UTP3 UTP4 UTP6 UTRN UTS2B UTS2R UVRAG UVSSA UXS1 UXT UXT-AS1 VAC14 VAC14-AS1 VAMP1 VAMP3 VAMP4 VAMP7 VAMP8 VANGL1 VANGL2 VAPA
VAPB VARS1 VARS2 VASH1 VASH2 VASN VASP VAT1 VAT1L VAV1 VAV2 VAV3 VAX1 VAX2 VBP1 VCAN VCF1 VCF2 VCL VCP VCPKMT VDAC1 VDAC2 VDAC3 VDR
VEGFA VEGFB VESTAR VEZF1 VEZT VGF VGLL3 VGLL4 VHL VIL1 VILL VIM VIM-AS1 VIPAS39 VIPR1 VIRMA VIRMA-DT VKORC1 VLDLR VLDLR-AS1 VMA12 VMA21 VMA22 VMAC VMO1
VMP1 VOPP1 VPS11 VPS13A VPS13A-AS1 VPS13B VPS13B-DT VPS13D VPS16 VPS18 VPS26A VPS26B VPS26C VPS28 VPS29 VPS33A VPS33B VPS33B-DT VPS35L VPS36 VPS37A VPS37B VPS37C VPS37D VPS39
VPS45 VPS4A VPS4B VPS51 VPS52 VPS53 VPS54 VPS72 VPS8 VPS9D1 VPS9D1-AS1 VRK1 VRK2 VRK3 VRTN VSIG10 VSIG10L VSIR VSNL1 VSTM2A VSTM4 VSTM5 VSX2 VTA1 VTI1B
VTN VTRNA1-1 VTRNA1-2 VWA1 VWA2 VWA3B VWA5B2 VWA7 VWA8 VWA8-AS1 VWCE VWDE WAC WAPL WAPL-DT WARS1 WARS2 WARS2-AS1 WAS WASF1 WASF2 WASH3P WASHC2C WASHC2FP WASHC3
WASHC4 WASHC5 WASL WASL-DT WBP1 WBP2 WBP2NL WBP4 WDCP WDFY2 WDFY3-AS2 WDFY4 WDHD1 WDPCP WDR1 WDR11 WDR11-DT WDR12 WDR13 WDR18 WDR20 WDR24 WDR25 WDR26 WDR27
WDR3 WDR31 WDR33 WDR35 WDR35-DT WDR36 WDR37 WDR38 WDR4 WDR41 WDR43 WDR44 WDR45 WDR45B WDR46 WDR47 WDR48 WDR5 WDR53 WDR54 WDR55 WDR59 WDR5B WDR5B-DT WDR6
WDR62 WDR7 WDR7-OT1 WDR70 WDR72 WDR73 WDR74 WDR77 WDR81 WDR82 WDR83 WDR83OS WDR86 WDR86-AS1 WDR87 WDR89 WDR90 WDR91 WDR93 WDR97 WDSUB1 WDTC1 WEE1 WEE2-AS1 WFDC1
WFDC2 WFDC21P WFDC3 WFDC5 WFIKKN1 WFIKKN2 WFS1 WHR1 WHRN WHSC1L2P WIPF1 WIPF2 WIPI1 WIPI2 WIZ WNK1 WNK2 WNK4 WNT1 WNT10A WNT10B WNT11 WNT16 WNT2 WNT2B
WNT3 WNT3A WNT5A WNT5B WNT6 WNT7A WNT7B WNT9B WRAP53 WRAP73 WRN WRNIP1 WSB1 WSB2 WSCD2 WT1 WT1-AS WTAP WTAPP1 WWC1 WWC2 WWC2-AS2 WWOX WWOX-AS2 WWP1
WWP2 WWTR1 XAB2 XIAP XKR4 XKR4-AS1 XKR8 XKR9 XKRX XNDC1N XPA XPC XPNPEP3 XPO1 XPO4 XPO5 XPO6 XPO7 XPOT XPOTP1 XPR1 XRCC1 XRCC2 XRCC3 XRCC4
XRCC5 XRCC6 XRN1 XRN2 XRRA1 XXYLT1 XYLB XYLT2 YAE1 YAE1-DT YAF2 YAP1 YAP1-DT YAP1P1 YARS1 YBEY YBX1 YBX1P7 YBX2 YBX3 YEATS4 YES1 YIF1A YIF1B YIPF1
YIPF2 YIPF3 YIPF4 YIPF6 YIPF7 YJU2B YKT6 YLPM1 YME1L1 YOD1 YPEL1 YPEL2 YPEL3 YPEL3-DT YPEL5 YRDC YTHDC1 YTHDC2 YTHDF1 YTHDF2 YTHDF3 YWHAB YWHAE YWHAG YWHAH
YWHAQ YWHAZ YY1 YY1AP1 Y_RNA Z69720.1 Z82214.1 Z82244.2 Z83851.1 Z92544.2 Z93241.1 Z94721.1 Z95114.4 Z97653.1 Z98752.4 Z98884.1 Z99572.1 Z99774.1 Z99943.1 ZACN ZAR1L ZBED1 ZBED11 ZBED3 ZBED3-AS1
ZBED4 ZBED5 ZBED5-AS1 ZBED6 ZBED8 ZBED8L ZBTB1 ZBTB10 ZBTB11 ZBTB11-AS1 ZBTB12 ZBTB14 ZBTB16 ZBTB17 ZBTB18 ZBTB20 ZBTB21 ZBTB22 ZBTB25 ZBTB26 ZBTB3 ZBTB33 ZBTB34 ZBTB35 ZBTB37
ZBTB38 ZBTB4 ZBTB40 ZBTB41 ZBTB42 ZBTB44 ZBTB44-DT ZBTB45 ZBTB46 ZBTB47 ZBTB48 ZBTB49 ZBTB5 ZBTB6 ZBTB7A ZBTB7B ZBTB7C ZBTB8B ZBTB9 ZC2HC1A ZC2HC1C ZC3H10 ZC3H11A ZC3H12A ZC3H12C
ZC3H12D ZC3H13 ZC3H14 ZC3H15 ZC3H18 ZC3H3 ZC3H4 ZC3H6 ZC3H7A ZC3H7B ZC3H8 ZC3HAV1 ZC3HAV1L ZC3HC1 ZC4H2 ZCCHC10 ZCCHC17 ZCCHC18 ZCCHC2 ZCCHC24 ZCCHC4 ZCCHC7 ZCCHC8 ZCCHC9 ZCRB1
ZCWPW1 ZCWPW2 ZDBF2 ZDHHC1 ZDHHC11 ZDHHC12 ZDHHC13 ZDHHC14 ZDHHC16 ZDHHC17 ZDHHC18 ZDHHC2 ZDHHC21 ZDHHC22 ZDHHC23 ZDHHC24 ZDHHC3 ZDHHC4 ZDHHC5 ZDHHC6 ZDHHC7 ZDHHC8 ZDHHC8BP ZDHHC9 ZEB1
ZEB1-AS1 ZEB2 ZEB2-AS1 ZER1 ZFAND1 ZFAND2A ZFAND2A-DT ZFAND2B ZFAND3 ZFAND3-DT ZFAND4 ZFAND5 ZFAND6 ZFAS1 ZFAT ZFC3H1 ZFHX2 ZFHX3 ZFHX3-AS1 ZFHX4 ZFHX4-AS1 ZFP1 ZFP14 ZFP28 ZFP28-DT
ZFP30 ZFP36 ZFP36L1 ZFP36L2 ZFP37 ZFP57 ZFP62 ZFP64 ZFP69 ZFP69B ZFP82 ZFP90 ZFP91 ZFPL1 ZFPM1 ZFPM1-AS1 ZFPM2 ZFR ZFTA ZFTRAF1 ZFX ZFX-AS1 ZFY ZFYVE19 ZFYVE21
ZFYVE27 ZFYVE28 ZFYVE9 ZG16B ZGPAT ZHX1 ZHX1-C8orf76 ZHX2 ZHX3 ZIC1 ZIC2 ZIC3 ZIC4 ZIC5 ZKSCAN1 ZKSCAN2 ZKSCAN2-DT ZKSCAN3 ZKSCAN5 ZKSCAN7 ZKSCAN8 ZMAT3 ZMAT5 ZMIZ1 ZMIZ1-AS1
ZMIZ2 ZMPSTE24 ZMYM1 ZMYM2 ZMYM3 ZMYM5 ZMYM6 ZMYND10 ZMYND11 ZMYND12 ZMYND15 ZMYND19 ZMYND8 ZNF10 ZNF100 ZNF101 ZNF106 ZNF112 ZNF114 ZNF12 ZNF121 ZNF132 ZNF133 ZNF134 ZNF135
ZNF136 ZNF140 ZNF142 ZNF143 ZNF143-AS1 ZNF146 ZNF148 ZNF16 ZNF169 ZNF17 ZNF174 ZNF177 ZNF18 ZNF180 ZNF181 ZNF182 ZNF184 ZNF185 ZNF189 ZNF19 ZNF195 ZNF2 ZNF20 ZNF200 ZNF202
ZNF205 ZNF207 ZNF211 ZNF212 ZNF213 ZNF213-AS1 ZNF214 ZNF215 ZNF217 ZNF219 ZNF22-AS1 ZNF222 ZNF224 ZNF227 ZNF23 ZNF232 ZNF232-AS1 ZNF233 ZNF234 ZNF235 ZNF236 ZNF24 ZNF248 ZNF25 ZNF25-DT
ZNF250 ZNF251 ZNF252P ZNF252P-AS1 ZNF256 ZNF26 ZNF260 ZNF263 ZNF264 ZNF266 ZNF267 ZNF268 ZNF271P ZNF273 ZNF274 ZNF276 ZNF277 ZNF28 ZNF280B ZNF280D ZNF281 ZNF282 ZNF283 ZNF285 ZNF286A
ZNF286B ZNF287 ZNF292 ZNF296 ZNF3 ZNF30 ZNF300 ZNF316 ZNF318 ZNF319 ZNF32 ZNF321P ZNF322 ZNF324 ZNF324B ZNF326 ZNF329 ZNF331 ZNF333 ZNF334 ZNF335 ZNF337 ZNF337-AS1 ZNF33A ZNF33B
ZNF34 ZNF341 ZNF341-AS1 ZNF343 ZNF345 ZNF346 ZNF354A ZNF354B ZNF362 ZNF367 ZNF37BP ZNF382 ZNF383 ZNF384 ZNF385A ZNF385B ZNF385C ZNF385D ZNF391 ZNF394 ZNF395 ZNF396 ZNF397 ZNF398 ZNF407
ZNF407-AS1 ZNF408 ZNF41 ZNF410 ZNF415 ZNF416 ZNF419 ZNF420 ZNF423 ZNF425 ZNF426 ZNF426-DT ZNF428 ZNF430 ZNF432 ZNF433-AS1 ZNF436 ZNF436-AS1 ZNF438 ZNF439 ZNF440 ZNF441 ZNF442 ZNF443 ZNF444
ZNF445 ZNF446 ZNF449 ZNF45 ZNF451 ZNF460 ZNF460-AS1 ZNF461 ZNF467 ZNF468 ZNF473 ZNF473-AS1 ZNF48 ZNF483 ZNF485 ZNF487 ZNF488 ZNF490 ZNF491 ZNF496 ZNF497 ZNF500 ZNF501 ZNF503-AS2 ZNF507
ZNF511 ZNF511-PRAP1 ZNF512 ZNF512B ZNF513 ZNF514 ZNF516 ZNF516-AS1 ZNF516-DT ZNF517 ZNF518A ZNF519 ZNF524 ZNF525 ZNF526 ZNF527 ZNF528 ZNF528-AS1 ZNF529 ZNF529-AS1 ZNF530 ZNF536 ZNF540 ZNF542P ZNF543
ZNF544 ZNF546 ZNF547 ZNF548 ZNF549 ZNF550 ZNF551 ZNF552 ZNF554 ZNF555 ZNF557 ZNF559 ZNF559-ZNF177 ZNF560 ZNF561 ZNF561-AS1 ZNF562 ZNF563 ZNF565 ZNF566 ZNF567 ZNF568 ZNF569 ZNF56P ZNF57
ZNF570 ZNF571 ZNF571-AS1 ZNF573 ZNF574 ZNF575 ZNF576 ZNF578 ZNF579 ZNF580 ZNF581 ZNF582 ZNF582-DT ZNF583 ZNF584 ZNF585B ZNF587 ZNF587B ZNF589 ZNF592 ZNF593 ZNF593OS ZNF594 ZNF594-DT ZNF597
ZNF598 ZNF599 ZNF600 ZNF605 ZNF606 ZNF606-AS1 ZNF607 ZNF608 ZNF609 ZNF611 ZNF613 ZNF614 ZNF615 ZNF616 ZNF619 ZNF620 ZNF621 ZNF622 ZNF623 ZNF625 ZNF627 ZNF628 ZNF629 ZNF638 ZNF639
ZNF641 ZNF644 ZNF646 ZNF649 ZNF652 ZNF652-AS1 ZNF653 ZNF654 ZNF655 ZNF660 ZNF664 ZNF667 ZNF667-AS1 ZNF668 ZNF670 ZNF670-ZNF695 ZNF672 ZNF674 ZNF674-AS1 ZNF675 ZNF677 ZNF680 ZNF682 ZNF687 ZNF687-AS1
ZNF688 ZNF689 ZNF691 ZNF691-DT ZNF692 ZNF692-DT ZNF695 ZNF696 ZNF697 ZNF699 ZNF7 ZNF70 ZNF700 ZNF701 ZNF706 ZNF708 ZNF709 ZNF71 ZNF710 ZNF710-AS1 ZNF711 ZNF713 ZNF721 ZNF726 ZNF74
ZNF740 ZNF746 ZNF747 ZNF747-DT ZNF75A ZNF75D ZNF76 ZNF761 ZNF763 ZNF764 ZNF765 ZNF767P ZNF768 ZNF77 ZNF770 ZNF771 ZNF773 ZNF774 ZNF775 ZNF775-AS1 ZNF777 ZNF778 ZNF778-DT ZNF780A ZNF780B
ZNF781 ZNF782 ZNF783 ZNF784 ZNF785 ZNF786 ZNF787 ZNF789 ZNF79 ZNF790 ZNF791 ZNF792 ZNF799 ZNF8 ZNF8-DT ZNF8-ERVK3-1 ZNF800 ZNF804B ZNF805 ZNF808 ZNF81 ZNF813 ZNF814 ZNF816 ZNF816-ZNF321P
ZNF818P ZNF821 ZNF829 ZNF83 ZNF830 ZNF831 ZNF835 ZNF837 ZNF839 ZNF84 ZNF84-DT ZNF843 ZNF844 ZNF845 ZNF85 ZNF850 ZNF850-DT ZNF860 ZNF862 ZNF865 ZNF875 ZNF876P ZNF879 ZNF888 ZNF890P
ZNF892 ZNF99 ZNFX1 ZNHIT1 ZNHIT2 ZNHIT6 ZNRD2 ZNRF2 ZNRF3 ZNRF3-AS1 ZP3 ZPBP ZPLD2P ZPR1 ZRANB2-DT ZRANB3 ZRSR2 ZSCAN10 ZSCAN12 ZSCAN16 ZSCAN16-AS1 ZSCAN2 ZSCAN20 ZSCAN21 ZSCAN22
ZSCAN23 ZSCAN25 ZSCAN26 ZSCAN29 ZSCAN30 ZSCAN31 ZSCAN32 ZSCAN5A ZSCAN5A-AS1 ZSCAN5B ZSCAN9 ZSWIM1 ZSWIM2 ZSWIM3 ZSWIM4 ZSWIM6 ZSWIM7 ZSWIM8 ZSWIM8-AS1 ZSWIM9 ZW10 ZWINT ZXDC ZYG11A ZYG11B
ZYX ZZEF1 ZZZ3
